# LINC00887 (long independently transcribed non-coding RNA 887)

Organism: Homo sapiens
Source: LncTarD

Negatively regulated targets (1):
- MIR1-2 (microRNA 1-2): Non-small cell lung cancer, ceRNA, cell migration(+);cell invasion(+);apoptosis process(-); PMID 31322230
